Organism: Homo sapiens
Source: miEAA, GO Annotations indirect mature

microRNAs (68):
hsa-miR-374a-5p, hsa-miR-503-3p, hsa-miR-188-3p, hsa-miR-2117, hsa-miR-15a-5p, hsa-miR-16-5p, hsa-miR-3657, hsa-miR-4273, hsa-miR-1305, hsa-miR-103a-3p, hsa-miR-592, hsa-miR-34a-5p, hsa-miR-581, hsa-miR-1260b, hsa-miR-29b-3p, hsa-miR-3156-3p, hsa-miR-4669, hsa-miR-216a-5p, hsa-miR-6715b-5p, hsa-miR-4255, hsa-miR-374b-5p, hsa-miR-106b-5p, hsa-miR-424-5p, hsa-miR-3691-3p, hsa-miR-1260a,
hsa-miR-1225-5p, hsa-miR-4514, hsa-miR-1224-3p, hsa-miR-500a-5p, hsa-miR-646, hsa-miR-7161-3p, hsa-miR-335-5p, hsa-miR-4692, hsa-miR-1229-5p, hsa-miR-497-5p, hsa-miR-216b-5p, hsa-miR-6768-5p, hsa-miR-5582-5p, hsa-miR-3121-5p, hsa-miR-4524a-5p, hsa-miR-4524b-5p, hsa-miR-15b-5p, hsa-miR-501-5p, hsa-miR-7156-5p, hsa-miR-195-5p, hsa-miR-6758-3p, hsa-miR-8485, hsa-miR-107, hsa-miR-1295b-5p, hsa-miR-4672,
hsa-miR-4482-5p, hsa-miR-6830-3p, hsa-miR-3130-5p, hsa-miR-4518, hsa-miR-4789-3p, hsa-miR-3664-3p, hsa-miR-125a-5p, hsa-miR-4289, hsa-miR-4711-3p, hsa-miR-503-5p, hsa-miR-4742-5p, hsa-miR-511-5p, hsa-miR-6513-3p, hsa-miR-6838-5p, hsa-miR-4269, hsa-miR-125b-5p, hsa-miR-1266-5p, hsa-miR-1912-3p

microRNA set: NAD(P)+ transhydrogenase activity (GO:0008746)
